Organism: Rattus norvegicus
Source: MSigDB C2, Enrichment Map gene sets
Note: members projected from human orthologs

Genes (28):
Il2rg, Jak1, Ccnd2, Grb2, Il2ra, Stat5a, Il4, Sos1, Stat5b, Sp1, Gab2, Il2, Faslg, Elf1, Bcl2l1, Ptpn11, Prf1, Bcl2, Lta, Ccnd3, Foxp3, Myc, Ccna2, Lck, Shc1,
Jak3, Pik3r1, Cdk6

Pathway: PID_IL2_STAT5_PATHWAY
